Argininosuccinic Aciduria
Homo sapiens, DisGeNET, all sources

UMLS: C0268547
Class: Disease or Syndrome

Score 0.3 or more (1):
- ASL (argininosuccinate lyase)

Score below 0.1, mostly text-mined (8):
- ARSA (arylsulfatase A)
- ASS1 (argininosuccinate synthase 1)
- ADSL (adenylosuccinate lyase)
- AFP (alpha fetoprotein)
- ARSD (arylsulfatase D)
- IL6 (interleukin 6)
- STAT3 (signal transducer and activator of transcription 3)
- RGN (regucalcin)
